Organism: Homo sapiens
Source: Harmonizome dataset DisGeNET Gene-Disease Associations
Set type: disease
Association: gene-disease associations curated from genetic association studies
Measurement: genetic association by data aggregation from genome-wide association and other genetic association studies

Genes (35):
- CLCN1 (chloride voltage-gated channel 1)
- PRRT2 (proline rich transmembrane protein 2)
- GABRA3 (gamma-aminobutyric acid type A receptor subunit alpha3)
- CYP17A1 (cytochrome P450 family 17 subfamily A member 1)
- FXYD1 (FXYD domain containing ion transport regulator 1)
- REN (renin)
- BSND (barttin CLCNK type accessory subunit beta)
- KCNQ5 (potassium voltage-gated channel subfamily Q member 5)
- EPHA3 (EPH receptor A3)
- SLC12A3 (solute carrier family 12 member 3)
- GJB1 (gap junction protein beta 1)
- ADRB2 (adrenoceptor beta 2)
- KCNJ18 (potassium inwardly rectifying channel subfamily J member 18)
- SCNN1B (sodium channel epithelial 1 subunit beta)
- TNS3 (tensin 3)
- HLA-B (major histocompatibility complex, class I, B)
- CYP11B1 (cytochrome P450 family 11 subfamily B member 1)
- KCNE3 (potassium voltage-gated channel subfamily E regulatory subunit 3)
- ATP1A2 (ATPase Na+/K+ transporting subunit alpha 2)
- KCNJ10 (potassium inwardly rectifying channel subfamily J member 10)
- SLC26A3 (solute carrier family 26 member 3)
- CACNA1S (calcium voltage-gated channel subunit alpha1 S)
- BCHE (butyrylcholinesterase)
- KCNJ2 (potassium inwardly rectifying channel subfamily J member 2)
- SCN4A (sodium voltage-gated channel alpha subunit 4)
- CLCNKA (chloride voltage-gated channel Ka)
- SLC12A1 (solute carrier family 12 member 1)
- RYR1 (ryanodine receptor 1)
- CLCNKB (chloride voltage-gated channel Kb)
- HSD11B2 (hydroxysteroid 11-beta dehydrogenase 2)
- DPYD (dihydropyrimidine dehydrogenase)
- DPYS (dihydropyrimidinase)
- KCNJ1 (potassium inwardly rectifying channel subfamily J member 1)
- IKZF1 (IKAROS family zinc finger 1)
- STAC3 (SH3 and cysteine rich domain 3)

Set: Hypokalemia
Link: https://www.disgenet.org/browser/0/1/0/C0740896
